Gene list: seminal vesicle tumor
Species: Homo sapiens
Database: Harmonizome dataset DISEASES Text-mining Gene-Disease Association Evidence Scores
Set type: disease
Association: gene-disease associations from automated text-mining of biomedical literature
Measurement: association by text-mining

Genes (10):
- STK10 (serine/threonine kinase 10)
- SLC49A4 (solute carrier family 49 member 4)
- SDHA (succinate dehydrogenase complex flavoprotein subunit A)
- GPC3 (glypican 3)
- SDHB (succinate dehydrogenase complex iron sulfur subunit B)
- KRT18 (keratin 18)
- EDA (ectodysplasin A)
- SYP (synaptophysin)
- AFP (alpha fetoprotein)
- KLK3 (kallikrein related peptidase 3)
